Organism: Homo sapiens
Source: Probes & Drugs

Targets (5):
- F10 (coagulation factor X): covalent
- F2 (coagulation factor II, thrombin): biochemical pActivity 4.92
- PLAT (plasminogen activator, tissue type): biochemical pActivity 5.14
- PLAU (plasminogen activator, urokinase): covalent; biochemical pActivity 8.11
- PLG (plasminogen): biochemical pActivity 4.77

Compound: PD134842
